Organism: Homo sapiens
Source: DoRothEA, low-confidence levels D and E
Confidence scale: A (highest, curated) to E (lowest, predicted from motifs or co-expression)

Confidence E, positive mode of regulation (279):
ABHD17A, ABHD8, ACTL10, ADAT3, AGPAT2, ANKRD9, ANTKMT, APOE, APRT, ARF5, ASB6, ATP13A2, ATP5F1D, B4GALT7, BBLN, BEGAIN, BICDL1, BICRA, BRSK2, C19orf53, C1orf159, C1QTNF12, C1QTNF4, C8orf82, CAMSAP3,
CCDC106, CCDC85B, CD320, CDC34, CDC42EP5, CHCHD5, CHPF, CITED4, CLIC3, COMTD1, CPLX1, CRACR2B, CRTC1, CSNK1G2, CST3, CTU1, CYB561, CYBA, DCXR, DEAF1, DIPK1B, DLGAP3, DNPH1, DPM3, DPP7,
DUSP23, EEA1, EMC10, EML2, ENDOG, EPN1, EVA1B, FAM174C, FBRSL1, FBXL15, FBXL19, FBXL8, FBXO44, FBXO46, FDXR, FOXP4, FTH1, G6PC3, GADD45GIP1, GALK1, GFER, GFUS, GLTPD2, GPAA1, GPSM1,
GPX1, GSTP1, GUK1, H1-10, H2AX, HDDC3, HES4, HINT2, HSF1, HSPBP1, IDUA, IRF2BP1, JUND, LCN12, LIMK2, LMNTD2, LMTK3, LPAR2, LRFN1, LRP3, LSR, MACROD1, MAP3K11, MBLAC1, MBOAT7,
MCRIP2, MELTF, MESP1, METTL23, MGAT4B, MIB2, MIF, MMP23B, MMP24OS, MPG, MRPL23, MRPL41, MRPL57, MRPS21, MRPS34, MTA1, MVB12A, MVD, MZT2A, MZT2B, NAA60, NAT14, NAXE, NCBP2AS2, NDUFA11,
NDUFAF3, NECTIN2, NICOL1, NME3, NMRAL1, NOP53, NOSIP, NPAS1, NR2F6, NT5C, NUDT8, OTUB1, OXLD1, PAFAH1B3, PAK4, PANX2, PAXX, PCGF2, PCSK1N, PDF, PDXP, PET100, PFKL, PGLS, PHF21B,
PIGQ, PISD, PKN1, PLD3, PLXNB2, PNKD, PNPLA2, POLD1, PPFIA3, PPP1R16A, PPP1R35, PPP1R37, PRDX5, PRKAR1B, PRR5, PRR7, PSD, PSMG3, PTGES2, PTPRF, PUSL1, PWWP2B, PYM1, QKI, QPCTL,
RALY, RANBP1, RAP1GAP, RASSF7, REPIN1, REX1BD, REXO1, RHBDD2, RHOF, RILP, RING1, RNF126, RPL13, RPL28, RPLP2, RPS15, RPS28, RPS6KB2, RPUSD1, RTL8A, RTN4R, SAMD10, SAMD11, SCAND1, SCRIB,
SDF2L1, SDF4, SDHAF1, SELENOH, SERF2, SF3B5, SH2B2, SH3GL1, SHROOM1, SIGIRR, SLC16A5, SLC25A22, SLC25A39, SLC33A2, SLC38A10, SLC39A3, SLC49A3, SMIM1, SOD3, SPSB2, SRC, SSBP4, STAP2, STARD10, STK11,
SUV39H1, TAS1R3, TBC1D10B, TGFB1, TGFBR3L, THAP7, TIMM29, TMEM121, TMEM132A, TMEM134, TMEM160, TMEM201, TMEM223, TMEM238, TMEM259, TMUB1, TOM1, TOR4A, TP53I13, TPGS1, TRABD, TRADD, TRAPPC12, TRAPPC14, TRAPPC5,
TRIR, TSEN34, TSPO, TTC22, TUSC1, VPS51, WDR24, WHRN, YDJC, ZBTB45, ZBTB7A, ZDHHC12, ZDHHC24, ZFYVE28, ZNF296, ZNF358, ZNF414, ZNF428, ZNF444, ZNF579, ZNF580, ZNF628, ZNF688, ZNF703, ZNF771,
ZNF787, ZNF837, ZNF865, ZNHIT2

Transcription factor: ZFPM1 (zinc finger protein, FOG family member 1)
